# NF-kappaB binding

Organism: Canis lupus familiaris
Source: Gene Ontology annotations
Aspect: molecular function
Evidence codes: IBA biological aspect of ancestor; IEA electronic annotation

Binding to NF-kappaB, a transcription factor for eukaryotic RNA polymerase II promoters.

Genes annotated directly (1):
- COMMD8 (COMM domain containing 8): enables, IBA

Genes annotated directly: enables, IEA (20):
AKAP8 ANKRD42 ANXA4 BCL3 CDK5RAP3 EP300 GSK3B HDAC1 HDAC2 HDAC3 HIF1AN LOC100686569 NFKBIE NOTCH2 PDCD11 RELA RNF25 SETD6 TAF4B TP53BP2

Genes annotated directly: enables, IBA; IEA (6):
MTDH FAF1 BCL10 COMMD7 NFKBIA COMMD6

Identifier: GO:0051059
Parent terms: is a RNA polymerase II-specific DNA-binding transcription factor binding
